Organism: Homo sapiens
Source: Human Phenotype Ontology gene annotations

Genes with this phenotype in their diseases (6):
- HIVEP2 (HIVEP zinc finger 2): intellectual developmental disorder, autosomal dominant 43 (OMIM:616977, 1/1)
- HOXD13 (homeobox D13): brachydactyly type E1 (OMIM:113300)
- RUNX2 (RUNX family transcription factor 2): cleidocranial dysplasia 1 (OMIM:119600)
- SELENOI (selenoprotein I): Autosomal recessive complex spastic paraplegia due to Kennedy pathway dysfunction (ORPHA:506353, obligate)
- SLC26A2 (solute carrier family 26 member 2): Multiple epiphyseal dysplasia type 4 (ORPHA:93307, frequent)
- SLC39A13 (solute carrier family 39 member 13): SLC39A13-related spondylodysplastic Ehlers-Danlos syndrome (ORPHA:157965, very frequent); Ehlers-Danlos syndrome, spondylodysplastic type, 3 (OMIM:612350)

Phenotype: Moderately short stature
A moderate degree of short stature, more than -3 SD but not more than -4 SD from mean corrected for age and sex.
Identifier: HP:0008848
Synonyms: Moderate short stature
Parent terms: is a Proportionate short stature
